Gene list: erythema infectiosum
Species: Homo sapiens
Database: Harmonizome dataset DISEASES Text-mining Gene-Disease Association Evidence Scores
Set type: disease
Association: gene-disease associations from automated text-mining of biomedical literature
Measurement: association by text-mining

Genes (42):
- E2F8 (E2F transcription factor 8)
- FBN2 (fibrillin 2)
- E2F6 (E2F transcription factor 6)
- SUMO4 (small ubiquitin like modifier 4)
- SLC45A2 (solute carrier family 45 member 2)
- E2F5 (E2F transcription factor 5)
- PIN1 (peptidylprolyl cis/trans isomerase, NIMA-interacting 1)
- PLA2G1B (phospholipase A2 group IB)
- APOH (apolipoprotein H)
- CFD (complement factor D)
- CTSA (cathepsin A)
- H4C4 (H4 clustered histone 4)
- H4C15 (H4 clustered histone 15)
- H4C3 (H4 clustered histone 3)
- H4C2 (H4 clustered histone 2)
- H4C1 (H4 clustered histone 1)
- H4C6 (H4 clustered histone 6)
- H4C11 (H4 clustered histone 11)
- H4C5 (H4 clustered histone 5)
- H4C12 (H4 clustered histone 12)
- H4C8 (H4 clustered histone 8)
- H4C9 (H4 clustered histone 9)
- H4C14 (H4 clustered histone 14)
- H4C13 (H4 clustered histone 13)
- H4C16 (H4 histone 16)
- E2F4 (E2F transcription factor 4)
- F8 (coagulation factor VIII)
- LIG3 (DNA ligase 3)
- PRTN3 (proteinase 3)
- HLA-DQB1 (major histocompatibility complex, class II, DQ beta 1)
- PVALB (parvalbumin)
- CCR7 (C-C motif chemokine receptor 7)
- CD27 (CD27 molecule)
- DHFR (dihydrofolate reductase)
- TLR9 (toll like receptor 9)
- SCARB2 (scavenger receptor class B member 2)
- CD79A (CD79a molecule)
- CD36 (CD36 molecule (CD36 blood group))
- PRF1 (perforin 1)
- SCARB1 (scavenger receptor class B member 1)
- GFAP (glial fibrillary acidic protein)
- B3GAT1 (beta-1,3-glucuronyltransferase 1)
